reg1a
Homo sapiens, Harmonizome dataset GeneRIF Biological Term Annotations

regenerating islet-derived 1 alpha. This gene is a type I subclass member of the Reg gene family. The Reg gene family is a multigene family grouped into four subclasses, types I, II, III and IV, based on the primary structures of the encoded proteins. This gene encodes a protein that is secreted by the exocrine pancreas. It is associated with islet cell regeneration and diabetogenesis and may be involved in pancreatic lithogenesis. Reg family members REG1B, REGL, PAP and this gene are tandemly clustered on chromosome 2p12 and may have arisen from the same ancestral gene by gene duplication. [provided by RefSeq, Jul 2008] (NCBI Entrez Gene Database, 5967)

Set type: biological term
Association: gene-biological term associations from literature-supported statements describing functions of genes
Measurement: association by literature curation

Genes (7):
- HES1 (hes family bHLH transcription factor 1)
- IL22 (interleukin 22)
- REG1A (regenerating family member 1 alpha)
- REG1B (regenerating family member 1 beta)
- REG3A (regenerating family member 3 alpha)
- REG4 (regenerating family member 4)
- STAT3 (signal transducer and activator of transcription 3)
